Gefitinib
Homo sapiens, DSigDB

Evidence: approved drug, ChEMBL activity

Targets (34):
- HIPK4 (homeodomain interacting protein kinase 4): Ki 1258.93 nM
- ERBB4 (erb-b2 receptor tyrosine kinase 4): Ki 158.49 nM
- PRKD3 (protein kinase D3): Ki 1258.93 nM
- CAMK2D (calcium/calmodulin dependent protein kinase II delta): Ki 2511.89 nM
- MAPK10 (mitogen-activated protein kinase 10): Ki 794.33 nM
- FRK (fyn related Src family tyrosine kinase): Ki 251.19 nM
- HCK (HCK proto-oncogene, Src family tyrosine kinase): Ki 2511.89 nM
- PIM3 (Pim-3 proto-oncogene, serine/threonine kinase): Ki 1258.93 nM
- CSNK1D (casein kinase 1 delta): Ki 7943.28 nM
- PIM1 (Pim-1 proto-oncogene, serine/threonine kinase): Ki 1995.26 nM
- MAP4K4 (mitogen-activated protein kinase kinase kinase kinase 4): Ki 1000.0 nM
- MAPT (microtubule associated protein tau): Potency 39810.7 nM
- LIMK1 (LIM domain kinase 1): Ki 3981.07 nM
- IRAK1 (interleukin 1 receptor associated kinase 1): Ki 316.23 nM
- LYN (LYN proto-oncogene, Src family tyrosine kinase): Ki 158.49 nM
- CAMK2G (calcium/calmodulin dependent protein kinase II gamma): Ki 3162.28 nM
- MAPK14 (mitogen-activated protein kinase 14): Ki 501.19 nM
- PHKG2 (phosphorylase kinase catalytic subunit gamma 2): Ki 3162.28 nM
- IRAK4 (interleukin 1 receptor associated kinase 4): Ki 1000.0 nM
- BLK (BLK proto-oncogene, Src family tyrosine kinase): Ki 1000.0 nM
- LCK (LCK proto-oncogene, Src family tyrosine kinase): Ki 398.11 nM
- MKNK2 (MAPK interacting serine/threonine kinase 2): Ki 398.11 nM
- ERBB2 (erb-b2 receptor tyrosine kinase 2): Ki 25.12 nM
- SLK (STE20 like kinase): Ki 398.11 nM
- FLT4 (fms related receptor tyrosine kinase 4): Ki 6309.57 nM
- MET (MET proto-oncogene, receptor tyrosine kinase)
- CHEK2 (checkpoint kinase 2): Ki 630.96 nM
- BRSK1 (BR serine/threonine kinase 1): Ki 3162.28 nM
- MAPK9 (mitogen-activated protein kinase 9): Ki 2511.89 nM
- MAP4K5 (mitogen-activated protein kinase kinase kinase kinase 5): Ki 1584.89 nM
- EGFR (epidermal growth factor receptor): Potency 1122.0 nM; Potency 3.2 nM
- PRKD2 (protein kinase D2): Ki 2511.89 nM
- GMNN (geminin DNA replication inhibitor): Potency 29855.4 nM
- AXL (AXL receptor tyrosine kinase): Ki 1584.89 nM
